Organism: Schizosaccharomyces pombe
Source: PomBase single-locus phenotype annotations

Genes whose perturbation gives this phenotype (4):
- cdc13 (G2/M B-type cyclin Cdc13): cdc13+ (wild_type, Knockdown, Flow cytometry data) PMID:12419251
- cdc20 (DNA polymerase epsilon catalytic subunit Cdc20): cdc20-ct1 (amino_acid_mutation, Not assayed or wild type, Chromatin immunoprecipitation experiment) PMID:22718908
- sld3 (DNA replication pre-initiation complex subunit Sld3): sld3-9A (amino_acid_mutation, Not assayed or wild type, Chromatin immunoprecipitation experiment) PMID:21593208
- cdc18 (MCM loader): cdc18+ (wild_type, Overexpression, Flow cytometry data) PMID:12419251

Further genes annotated to more specific terms (3):
rif1, sds21, taz1

Phenotype: increased protein localization to chromatin at replication origin
A cell phenotype observed in the vegetative growth phase of the life cycle in which the localization of a protein to chromatin at replication origins is increased.
Identifier: FYPO:0004961
Synonyms: increased protein localisation to chromatin at replication origin; increased protein localization to chromatin at replication origins during vegetative growth
Parent terms: is a increased protein localization to chromatin during vegetative growth
Child terms with annotated genes: increased protein localization to chromatin at late replication origin (3)
